# EXOSC8

Organism: Homo sapiens
Source: miEAA, NPInter mature

microRNAs (32):
- hsa-miR-1205
- hsa-miR-128-3p
- hsa-miR-1283
- hsa-miR-143-3p
- hsa-miR-144-3p
- hsa-miR-181a-3p
- hsa-miR-181c-3p
- hsa-miR-1827
- hsa-miR-186-3p
- hsa-miR-1912-3p
- hsa-miR-195-3p
- hsa-miR-202-3p
- hsa-miR-216a-3p
- hsa-miR-27a-3p
- hsa-miR-27b-3p
- hsa-miR-324-3p
- hsa-miR-330-3p
- hsa-miR-33a-3p
- hsa-miR-340-5p
- hsa-miR-3681-3p
- hsa-miR-382-5p
- hsa-miR-384
- hsa-miR-409-5p
- hsa-miR-495-3p
- hsa-miR-520h
- hsa-miR-5688
- hsa-miR-587
- hsa-miR-613
- hsa-miR-650
- hsa-miR-7-2-3p
- hsa-miR-758-3p
- hsa-miR-921
